Compound: WAY-644875
Species: Homo sapiens
Database: Probes & Drugs

Targets (6):
- CYP1A2 (cytochrome P450 family 1 subfamily A member 2): biochemical pActivity 5.3
- CYP2C19 (cytochrome P450 family 2 subfamily C member 19): biochemical pActivity 5.5
- CYP2C9 (cytochrome P450 family 2 subfamily C member 9): biochemical pActivity 6.1
- CYP2D6 (cytochrome P450 family 2 subfamily D member 6 (gene/pseudogene)): biochemical pActivity 4.9
- CYP3A4 (cytochrome P450 family 3 subfamily A member 4): biochemical pActivity 6.1
- RORC (RAR related orphan receptor C): biochemical pActivity 4.65
